# abnormal secondary palate development

Organism: Mus musculus
Source: Mouse Genome Informatics, Mammalian Phenotype annotations of single-gene genotypes

any anomaly in the formation of the part of the palate that is formed during embryonic development when palatal projections from the inner part of the maxillary processes emerge, extend and elevate into a horizontal position above the tongue

Genes whose perturbation gives this phenotype (25):
- Br (brachyrrhine): Br/Br PMID:9482226
- Cask (calcium/calmodulin dependent serine protein kinase): Cask<Tg(Bnlf1)1Wln>/Y PMID:8494785
- Cdk13 (cyclin dependent kinase 13): Cdk13<tm1a(EUCOMM)Hmgu>/Cdk13<tm1a(EUCOMM)Hmgu> PMID:31440507
- Chd7 (chromodomain helicase DNA binding protein 7): Chd7<Whi>/Chd7<+> PMID:16207732
- Chrd (chordin): Chrd<tm1Emdr>/Chrd<tm1Emdr> PMID:12810603
- Ednrb (endothelin receptor type B): Ednrb<s-36Pub>/Ednrb<s-36Pub> PMID:17693063
- Fgf10 (fibroblast growth factor 10): Fgf10<tm1Wss>/Fgf10<tm1Wss> PMID:15199404
- Fgf9 (fibroblast growth factor 9): Fgf9<tm1.2Zqch>/Fgf9<tm1.2Zqch> PMID:33959039; Fgf9<tm1.2Zqch>/Fgf9<+> PMID:33959039
- Fgfr1 (fibroblast growth factor receptor 1): Fgfr1<tm2Jrt>/Fgfr1<tm2Jrt> PMID:12514106
- Fgfr2 (fibroblast growth factor receptor 2): Fgfr2<tm1.1Dsn>/Fgfr2<tm1.1Dsn> PMID:15199404
- Gas1 (growth arrest specific 1): Gas1<tm1Fan>/Gas1<tm1Fan> PMID:17525797
- Gata3 (GATA binding protein 3): Gata3<tm1Gsv>/Gata3<tm1Gsv> PMID:34383890
- Hoxa2 (homeobox A2): Hoxa2<tm1Grid>/Hoxa2<tm1Grid> PMID:19653318
- Hyal2 (hyaluronoglucosaminidase 2): Hyal2<tm1.1Bfla>/Hyal2<tm1.1Bfla> PMID:28081210; Hyal2<tm1.1Bfla>/Hyal2<+> PMID:28081210
- Itgav (integrin alpha V): Itgav<tm1Hyn>/Itgav<tm1Hyn> PMID:9827803
- Lrrc32 (leucine rich repeat containing 32): Lrrc32<tm1Zhli>/Lrrc32<tm1Zhli> PMID:28912269
- Prickle1 (prickle planar cell polarity protein 1): Prickle1<m2Ingm>/Prickle1<m2Ingm> PMID:24689077
- Ripk4 (receptor-interacting serine-threonine kinase 4): Ripk4<tm1Pmh>/Ripk4<tm1Pmh> PMID:25430793
- Shox2 (SHOX homeobox 2): Shox2<tm1Ypc>/Shox2<tm1Ypc> PMID:16141225
- Specc1l (sperm antigen with calponin homology and coiled-coil domains 1-like): Specc1l<em1Kumc>/Specc1l<tm1Kumc> PMID:33446878
- Tbx1 (T-box 1): Tbx1<tm1Bld>/Tbx1<tm1Bld> PMID:26689739
- Tgfb3 (transforming growth factor, beta 3): Tgfb3<tm1Doe>/Tgfb3<tm1Doe> PMID:25358290
- Trp63 (transformation related protein 63): Trp63<tm1Fmc>/Trp63<tm1Fmc> PMID:10227294; Trp63<tm1Sin>/Trp63<tm1Sin> PMID:25358290
- Trps1 (transcriptional repressor GATA binding 1): Trps1<tm1.1Shiv>/Trps1<tm1.1Shiv> PMID:31130868
- Zfhx4 (zinc finger homeodomain 4): Zfhx4<tm1.1Rnis>/Zfhx4<tm1.1Rnis> PMID:34732852

Further genes annotated to more specific terms (104):
Mnt Six2 Tbx10 Pak1ip1 Sfn Gsk3b Mn1 Bnc2 Col2a1 Slc32a1 Mmachc Tgfb2 Tbx2 Tcof1 Far sho Pitx1 Cdkn1c Sox2 am Irf6 Luzp1 Fras1 Schip1 Ccn2
Kdf1 Lhx8 Pdgfc Wdr19 Gab1 Hand2 Kcnj13 Ptch1 Grb2 Sp8 Crk Zeb1 Dhcr7 Crkl Dhrs3 Rere Fuz Tbx3 Satb2 Runx2 Gli2 Msx1 Myh10 Wiz Bmp7
Flna Ncoa6 Phc1 Hhat Ap2b1 Esrp1 Golgb1 Nedd4 Prrx1 Ihh Foxf2 Ror2 Pdgfra Sgpl1 Gskip Apaf1 Itgb8 Eh Sim2 Pbx1 Gad1 Snai2 Rfng Loxl3 Vax1
Pds5b Inpp5e Dlx2 Arhgap29 Foxn3 Ift140 Ccp110 Sox11 Tgfbr3 Kcnj2 Osr2 Foxe1 Pkdcc Rspo2 Dph1 Fgf18 Pds5a Vangl2 Ntn1 Efnb1 Chuk Prdm16 Jag2 Memo1 Tmem107
Dlg1 Sox5 Tshz1 Pax9

Identifier: MP:0009655
Parent terms: is a abnormal palate development
Child terms with annotated genes: abnormal palatal shelf morphology (126)
